Set: PMC7415755-204 2020 2808 MOESM2 ESM.xlsx-significant genes-PFOS 24 Down
Species: Homo sapiens
Database: Enrichr library Rummagene signatures
Study: PMC7415755
Set type: gene sets mined from supplementary tables of open-access papers
Resource: https://rummagene.com/

Labelled down (108):
AASS SLC22A1 INSIG1 HMGCS1 SC5D GBP7 ACSS2 UGT2B10 APOA2 NR0B2 CYP2E1 WHR1 ABAT ADH4 PPP1R3B PRSS23 EBP HJV ART4 F13B RANBP3L MCTP1 MVD UGT2B17 ADH1B
OTC F11 PLCXD1 KDR UGT2B4 ADH1C FADS1 CDC20B APBA1 CYB561A3 SLC22A10 ITGB8 HPGD CPS1 UGT2B15 CXCL10 TP53INP2 ACSF2 ALDOB G6PC1 MGP ADH1A TNFRSF11B LSS ELOVL6
MLXIPL HMGCR RGCC S100A8 PRG4 UGT2B11 AQP9 ARRDC3 RUNX2 GBP4 ALPI SPP2 SLC2A2 SERPIND1 ELMO1 HAO2 PKLR G0S2 TM7SF2 SAT1 LDLR TUBB2A UGT2B7 DBP PGLYRP2
ALPP ALDH8A1 FASN FDPS FMO5 ACAT2 FETUB TNFSF10 DIO1 UGT2B28 HSD17B13 SYT7 MSMO1 MTSS2 CASP14 CPM SLC6A1 HEG1 STC1 SLC22A25 SLC22A9 GADD45G GPAM SERPINA7 PID1
BRINP1 THRSP DGAT2 ARG1 GPD1 AFM ALPG DAB1
